Organism: Mus musculus
Source: MSigDB 2026.2.Mm, Mammalian Phenotype Ontology

Members (62):
- Alpk3 (alpha-kinase 3)
- Epas1 (endothelial PAS domain protein 1)
- Slc8a1 (solute carrier family 8 (sodium/calcium exchanger), member 1)
- Htr2b (5-hydroxytryptamine (serotonin) receptor 2B)
- Itgb3 (integrin beta 3)
- Egfr (epidermal growth factor receptor)
- Bbc3 (BCL2 binding component 3)
- Cavin1 (caveolae associated 1)
- Adora2a (adenosine A2a receptor)
- Bmpr2 (bone morphogenetic protein receptor type 2)
- Ace2 (angiotensin converting enzyme 2)
- Srsf5 (serine and arginine-rich splicing factor 5)
- Tnnc1 (troponin C, cardiac/slow skeletal)
- Bmp4 (bone morphogenetic protein 4)
- Ccr5 (C-C motif chemokine receptor 5)
- Trpv1 (transient receptor potential cation channel, subfamily V, member 1)
- Wrn (Werner syndrome RecQ like helicase)
- Dnm1l (dynamin 1-like)
- Vip (vasoactive intestinal polypeptide)
- Mylk3 (myosin light chain kinase 3)
- Nos3 (nitric oxide synthase 3, endothelial cell)
- Tnnt2 (troponin T2, cardiac)
- Hspb8 (heat shock protein family B (small) member 8)
- Ada (adenosine deaminase)
- Maoa (monoamine oxidase A)
- Atp2a2 (ATPase, Ca++ transporting, cardiac muscle, slow twitch 2)
- Ddr2 (discoidin domain receptor family, member 2)
- Timp3 (tissue inhibitor of metalloproteinase 3)
- Cybb (cytochrome b-245, beta polypeptide)
- mt-Co1 (cytochrome c oxidase I, mitochondrial)
- Cryab (crystallin, alpha B)
- Pln (phospholamban)
- Fgf2 (fibroblast growth factor 2)
- Pkn1 (protein kinase N1)
- Terc (telomerase RNA component)
- Slc6a4 (solute carrier family 6 (neurotransmitter transporter, serotonin), member 4)
- Nkx2-5 (NK2 homeobox 5)
- Timp1 (tissue inhibitor of metalloproteinase 1)
- Mus81 (MUS81 structure-specific endonuclease subunit)
- Erg (ETS transcription factor)
- Raf1 (Raf1 proto-oncogene, serine/threonine kinase)
- Ttn (titin)
- Nono (non-POU-domain-containing, octamer binding protein)
- Cnot3 (CCR4-NOT transcription complex, subunit 3)
- Ndufs6 (NADH:ubiquinone oxidoreductase core subunit S6)
- Hif3a (hypoxia inducible factor 3, alpha subunit)
- S100a1 (S100 calcium binding protein A1)
- Lepr (leptin receptor)
- Tph1 (tryptophan hydroxylase 1)
- Vegfb (vascular endothelial growth factor B)
- Vegfa (vascular endothelial growth factor A)
- Des (desmin)
- Adcy6 (adenylate cyclase 6)
- Dsg2 (desmoglein 2)
- Pdlim5 (PDZ and LIM domain 5)
- Fstl3 (follistatin-like 3)
- Gucy1a1 (guanylate cyclase 1, soluble, alpha 1)
- Hrc (histidine rich calcium binding protein)
- Myh6 (myosin, heavy polypeptide 6, cardiac muscle, alpha)
- Nos2 (nitric oxide synthase 2, inducible)
- Sod3 (superoxide dismutase 3, extracellular)
- Nppa (natriuretic peptide type A)

Gene list: MP_ABNORMAL_HEART_VENTRICLE_PRESSURE
any anomaly in the pressure within a cardiac ventricle
Exact source: MP:0008775
